RNF2 (Homo sapiens): relations recorded in curated interaction databases (part 2 of 2)

RNF2 interacts with PDCD11 (BioGRID) [PMID 24457600]; PDCD6IP (BioGRID) [PMID 35271311]; PDE4DIP (BioGRID) [PMID 24457600]; PDHB (BioGRID) [PMID 24457600]; PDLIM5 (BioGRID) [PMID 24457600]; PDS5B (BioGRID) [PMID 24457600]; PDXDC1 (BioGRID) [PMID 24457600]; PEG10 (BioGRID) [PMID 12589020]; PELP1 (BioGRID) [PMID 24457600]; PES1 (BioGRID) [PMID 24457600]; PFKL (BioGRID) [PMID 24457600]; PGAM5 (BioGRID) [PMID 24457600]; PGP (BioGRID) [PMID 17088979]; PHB1 (BioGRID) [PMID 17873902, 24457600]; PHB2 (BioGRID) [PMID 18629613, 24457600]; PHC1 (IntAct/BioGRID/HPRD) [PMID 12167701, 12183370, 18650381, 22325352, 24981860, 26496610 and 3 more]; PHC2 (IntAct/DIP/BioGRID/HPRD) [PMID 12167701, 15563468, 20543829, 22325352, 24457600, 24981860 and 3 more]; PHC3 (IntAct/BioGRID) [PMID 22325352, 24457600, 24981860, 26496610, 27705803]; PHF5A (BioGRID) [PMID 24457600]; PHGDH (BioGRID) [PMID 24457600]; PHIP (BioGRID) [PMID 24457600]; PIK3C3 (BioGRID) [PMID 24980959]; PIP (BioGRID) [PMID 33961781]; PKHD1L1 (DIP) [PMID 20543829]; PKP2 (BioGRID) [PMID 24457600].
RNF2 interacts with PLAA (BioGRID) [PMID 24457600]; PLEKHA4 (BioGRID) [PMID 31091453]; PLG (BioGRID) [PMID 24457600]; PLK1 (BioGRID) [PMID 29565459]; PNO1 (BioGRID) [PMID 24457600]; POGZ (BioGRID) [PMID 24457600]; POLD1 (BioGRID) [PMID 24457600]; POLDIP3 (BioGRID) [PMID 24457600]; POLR1A (BioGRID) [PMID 24457600]; POLR1E (BioGRID) [PMID 24457600]; POLR1G (BioGRID) [PMID 24457600]; POLR2B (DIP/BioGRID) [PMID 24457600, 27339988]; POLR2E (BioGRID) [PMID 24457600]; POLR2G (BioGRID) [PMID 24457600]; POLR2H (BioGRID) [PMID 24457600]; POLR3F (HPRD) [PMID 12183370]; POU5F1 (BioGRID) [PMID 18339675]; PPAN (BioGRID) [PMID 24457600]; PPARGC1A (BioGRID) [PMID 22099309]; PPP1R9B (BioGRID) [PMID 24457600]; PPP6C (BioGRID) [PMID 24457600]; PPP6R3 (BioGRID) [PMID 24457600]; PRC1 (BioGRID) [PMID 31586073]; PRDM14 (IntAct/DIP) [PMID 27281218]; PRKDC (DIP) [PMID 27281218].
RNF2 interacts with PRPF19 (BioGRID) [PMID 24457600]; PRPF8 (BioGRID) [PMID 24457600]; PSEN2 (IntAct) [PMID 32814053]; PSMA6 (BioGRID) [PMID 24457600]; PSMC2 (BioGRID) [PMID 24457600]; PSMC3 (BioGRID) [PMID 26186194]; PSMC4 (BioGRID) [PMID 15773819]; PSMD12 (BioGRID) [PMID 24457600]; PTBP1 (BioGRID) [PMID 24457600]; PTCD3 (BioGRID) [PMID 24457600]; PTDSS1 (BioGRID) [PMID 24457600]; PUM3 (BioGRID) [PMID 24457600]; PURB (BioGRID) [PMID 24457600]; PWP1 (BioGRID) [PMID 24457600]; PWP2 (BioGRID) [PMID 24457600]; PYCR1 (BioGRID) [PMID 24457600]; QARS1 (BioGRID) [PMID 24457600]; QPCTL (BioGRID) [PMID 24457600]; RAB10 (BioGRID) [PMID 24457600]; RACK1 (BioGRID) [PMID 24457600]; RAD21 (BioGRID) [PMID 24457600]; RAD50 (BioGRID) [PMID 24457600]; RAF1 (BioGRID) [PMID 36244648]; RALY (BioGRID) [PMID 24457600]; RAN (BioGRID) [PMID 24457600].
RNF2 interacts with RANBP2 (BioGRID) [PMID 24457600]; RANGAP1 (BioGRID) [PMID 24457600]; RARS1 (BioGRID) [PMID 24457600]; RBBP4 (BioGRID) [PMID 24457600]; RBBP5 (BioGRID) [PMID 35831314]; RBM14 (DIP/BioGRID) [PMID 24457600, 25519132]; RBM28 (BioGRID) [PMID 24457600]; RBM39 (BioGRID) [PMID 24457600]; RBM47 (BioGRID) [PMID 24457600]; RBM5 (BioGRID) [PMID 24457600]; RBM8A (BioGRID) [PMID 24457600]; RBMX (BioGRID) [PMID 24457600]; RCC1 (BioGRID) [PMID 24457600]; RCHY1 (BioGRID) [PMID 24457600]; RCL1 (BioGRID) [PMID 24457600]; RCN1 (BioGRID) [PMID 24457600]; RDX (BioGRID) [PMID 24457600]; RECQL4 (BioGRID) [PMID 29229926]; RELA (BioGRID) [PMID 24457600]; REPIN1 (BioGRID) [PMID 24457600]; RER1 (BioGRID) [PMID 24457600]; RERE (DIP) [PMID 25519132]; REST (IntAct/DIP/BioGRID) [PMID 17468742]; RFC4 (BioGRID) [PMID 24457600]; RHOT2 (BioGRID) [PMID 24457600].
RNF2 interacts with RICTOR (BioGRID) [PMID 24457600]; RING1 (IntAct/DIP/BioGRID/HPRD) [PMID 12167701, 12183370, 15386022, 16359901, 16943429, 17468742 and 9 more]; RNASEL (HPRD) [PMID 12167701]; RNF114 (BioGRID) [PMID 24457600]; RNF222 (BioGRID) [PMID 24457600]; RNPS1 (BioGRID) [PMID 24457600]; RPA1 (BioGRID) [PMID 24457600]; RPF2 (BioGRID) [PMID 24457600]; RPL10 (BioGRID) [PMID 24457600]; RPL10A (BioGRID) [PMID 24457600]; RPL13A (BioGRID) [PMID 24457600]; RPL14 (BioGRID) [PMID 24457600]; RPL15 (BioGRID) [PMID 24457600]; RPL17 (BioGRID) [PMID 24457600]; RPL18A (BioGRID) [PMID 24457600]; RPL19 (BioGRID) [PMID 24457600]; RPL21 (BioGRID) [PMID 24457600]; RPL22 (BioGRID) [PMID 24457600]; RPL23A (BioGRID) [PMID 24457600]; RPL24 (BioGRID) [PMID 24457600]; RPL26 (BioGRID) [PMID 24457600]; RPL27 (BioGRID) [PMID 24457600]; RPL27A (BioGRID) [PMID 24457600]; RPL28 (BioGRID) [PMID 24457600]; RPL29 (BioGRID) [PMID 24457600].
RNF2 interacts with RPL3 (BioGRID) [PMID 24457600]; RPL31 (BioGRID) [PMID 24457600]; RPL32 (BioGRID) [PMID 24457600]; RPL34 (BioGRID) [PMID 24457600]; RPL36 (BioGRID) [PMID 24457600]; RPL38 (BioGRID) [PMID 24457600]; RPL4 (BioGRID) [PMID 24457600]; RPL6 (BioGRID) [PMID 24457600]; RPL7 (BioGRID) [PMID 24457600]; RPL7A (BioGRID) [PMID 24457600]; RPL7L1 (BioGRID) [PMID 24457600]; RPL9 (BioGRID) [PMID 24457600]; RPL9P7 (BioGRID) [PMID 24457600]; RPL9P8 (BioGRID) [PMID 24457600]; RPLP0 (IntAct/BioGRID) [PMID 26496610]; RPLP1 (BioGRID) [PMID 24457600]; RPN1 (BioGRID) [PMID 24457600]; RPS10 (BioGRID) [PMID 24457600]; RPS11 (BioGRID) [PMID 24457600]; RPS12 (BioGRID) [PMID 24457600]; RPS13 (BioGRID) [PMID 24457600]; RPS15 (BioGRID) [PMID 24457600]; RPS15A (BioGRID) [PMID 24457600]; RPS17 (BioGRID) [PMID 24457600]; RPS19 (BioGRID) [PMID 24457600].
RNF2 interacts with RPS19BP1 (BioGRID) [PMID 24457600]; RPS2 (BioGRID) [PMID 24457600]; RPS24 (BioGRID) [PMID 24457600]; RPS26 (BioGRID) [PMID 24457600]; RPS27A (DIP) [PMID 21179169]; RPS3A (BioGRID) [PMID 24457600]; RPS4Y1 (BioGRID) [PMID 24457600]; RPS6KA4 (BioGRID) [PMID 24457600]; RPS7 (BioGRID) [PMID 24457600]; RPS8 (BioGRID) [PMID 24457600]; RPSA (BioGRID) [PMID 24457600]; RRM1 (BioGRID) [PMID 24614341]; RRP1 (BioGRID) [PMID 24457600]; RRP12 (BioGRID) [PMID 24457600]; RRP1B (BioGRID) [PMID 24457600]; RRP7A (BioGRID) [PMID 24457600]; RRP8 (BioGRID) [PMID 24457600]; RSL1D1 (IntAct/BioGRID) [PMID 24457600, 26496610]; RUVBL1 (BioGRID) [PMID 24457600]; RUVBL2 (BioGRID) [PMID 24457600]; RYBP (IntAct/DIP/BioGRID/HPRD) [PMID 10369680, 16943429, 20696397, 22325352, 24457600, 24981860 and 10 more]; SAMHD1 (BioGRID) [PMID 24457600]; SAP18 (BioGRID) [PMID 24457600]; SARM1 (BioGRID) [PMID 24457600]; SART1 (BioGRID) [PMID 24457600].
RNF2 interacts with SART3 (BioGRID) [PMID 24457600]; SBDS (BioGRID) [PMID 35158210]; SCMH1 (IntAct/BioGRID/HPRD) [PMID 12167701, 18650381, 22325352, 24457600, 24981860]; SCML1 (BioGRID) [PMID 22325352]; SCML2 (IntAct/BioGRID) [PMID 22325352, 24457600, 25605328, 26496610, 31043422]; SEC11A (BioGRID) [PMID 24457600]; SEC13 (BioGRID) [PMID 24457600]; SEC16A (BioGRID) [PMID 24457600]; SEC22B (BioGRID) [PMID 24457600]; SENP3 (BioGRID) [PMID 24457600]; SENP5 (DIP) [PMID 27339988]; SESN3 (BioGRID) [PMID 24457600]; SF3A1 (BioGRID) [PMID 24457600]; SF3A3 (BioGRID) [PMID 24457600]; SF3B1 (BioGRID) [PMID 24457600]; SF3B2 (BioGRID) [PMID 24457600]; SF3B3 (BioGRID) [PMID 24457600]; SF3B4 (BioGRID) [PMID 24457600]; SFXN1 (BioGRID) [PMID 24457600]; SFXN2 (BioGRID) [PMID 24457600]; SHCBP1 (BioGRID) [PMID 35831314]; SIAH1 (BioGRID) [PMID 22493164]; SIK1 (BioGRID) [PMID 27911266]; SINHCAF (BioGRID) [PMID 24457600]; SKP1 (IntAct/BioGRID) [PMID 22325352, 24457600, 24981860, 27705803, 33961781].
RNF2 interacts with SLC25A10 (BioGRID) [PMID 24457600]; SLC25A11 (BioGRID) [PMID 24457600]; SLC25A22 (BioGRID) [PMID 24457600]; SLC27A3 (BioGRID) [PMID 24457600]; SLFN11 (BioGRID) [PMID 33536335]; SMARCA4 (BioGRID) [PMID 24457600]; SMARCA5 (BioGRID/HPRD) [PMID 12167701, 24457600]; SMARCC1 (BioGRID) [PMID 24457600]; SMARCC2 (BioGRID) [PMID 24457600]; SMARCD2 (BioGRID) [PMID 24457600]; SMARCE1 (BioGRID) [PMID 24457600]; SMC1A (BioGRID) [PMID 24457600]; SMC3 (BioGRID) [PMID 24457600]; SMC4 (BioGRID) [PMID 24457600]; SMCHD1 (BioGRID) [PMID 24457600]; SMN1 (BioGRID) [PMID 24457600]; SMN2 (BioGRID) [PMID 24457600]; SMURF2 (BIND/HPRD) [PMID 15761153]; SNAI1 (BioGRID) [PMID 24903147]; SNRNP200 (BioGRID) [PMID 24457600]; SNRNP70 (BioGRID) [PMID 24457600]; SNRPA (BioGRID) [PMID 24457600]; SNRPB2 (BioGRID) [PMID 24457600]; SNRPD1 (BioGRID) [PMID 24457600]; SNRPD2 (BioGRID) [PMID 24457600].
RNF2 interacts with SNRPD3 (BioGRID) [PMID 24457600]; SNRPN (BioGRID) [PMID 24457600]; SNU13 (BioGRID) [PMID 24457600]; SNW1 (IntAct/BioGRID) [PMID 20467437, 24457600]; SON (BioGRID) [PMID 24457600]; SOWAHA (IntAct/BioGRID) [PMID 27173435]; SOX2 (BioGRID) [PMID 28794006]; SP7 (IntAct/BioGRID) [PMID 35140242]; SPECC1 (BioGRID) [PMID 24457600]; SPRR1A (BioGRID) [PMID 24457600]; SPRR2A (BioGRID) [PMID 24457600]; SRP68 (BioGRID) [PMID 24457600]; SRP72 (BioGRID) [PMID 24457600]; SRSF1 (BioGRID) [PMID 24457600]; SRSF10 (BioGRID) [PMID 24457600]; SRSF3 (BioGRID) [PMID 24457600]; SRSF9 (BioGRID) [PMID 24457600]; SSB (BioGRID) [PMID 24457600]; SSRP1 (BioGRID) [PMID 24457600]; SSX2 (BioGRID) [PMID 19337376]; SSX2B (BioGRID) [PMID 19337376]; STAT3 (DIP) [PMID 27281218]; STAU1 (BioGRID) [PMID 36232890]; STK17A (BioGRID) [PMID 36736316]; STK17B (BioGRID) [PMID 36736316].
RNF2 interacts with STRBP (BioGRID) [PMID 24457600]; SUGP2 (BioGRID) [PMID 24457600]; SUMO2 (IntAct) [PMID 16169070]; SUPT16H (BioGRID) [PMID 24457600]; SUPT5H (BioGRID) [PMID 24457600]; SUZ12 (IntAct/BioGRID) [PMID 23238014, 24457600]; SYNCRIP (BioGRID) [PMID 24457600]; SYNE1 (BioGRID) [PMID 24457600]; SYNE2 (BioGRID) [PMID 24457600]; TAF15 (BioGRID) [PMID 24457600]; TAF7 (BioGRID) [PMID 35831314]; TARDBP (BioGRID) [PMID 24825905]; TARS1 (BioGRID) [PMID 24457600]; TASOR (BioGRID) [PMID 24457600]; TBL1XR1 (BioGRID) [PMID 24457600]; TBL2 (BioGRID) [PMID 24457600]; TBX5 (BioGRID) [PMID 35182466]; TDRD1 (BioGRID) [PMID 24457600]; TDRKH (BioGRID) [PMID 24457600]; TEAD1 (IntAct/BioGRID) [PMID 35140242]; TECR (BioGRID) [PMID 24457600]; TERF1 (BioGRID) [PMID 20811636]; TEX10 (BioGRID) [PMID 24457600]; TFCP2 (BioGRID/HPRD) [PMID 11865070, 18629613]; TFDP1 (IntAct/DIP/BioGRID) [PMID 17468742, 22325352, 27705803].
RNF2 interacts with TFDP2 (IntAct/BioGRID) [PMID 24981860]; TFRC (BioGRID) [PMID 24457600]; THEM6 (BioGRID) [PMID 24457600]; THOC1 (BioGRID) [PMID 24457600]; THOC2 (BioGRID) [PMID 24457600]; THOC5 (BioGRID) [PMID 24457600]; THOC6 (BioGRID) [PMID 24457600]; THRAP3 (BioGRID) [PMID 24457600]; TIAM2 (BioGRID) [PMID 24457600]; TIMM50 (BioGRID) [PMID 24457600]; TIMMDC1 (BioGRID) [PMID 24457600]; TIPARP (BioGRID) [PMID 35439318]; TLE3 (DIP) [PMID 25519132]; TLX1 (IntAct/BioGRID) [PMID 35140242]; TMED10 (BioGRID) [PMID 24457600]; TMX3 (BioGRID) [PMID 24457600]; TOP1 (DIP/BioGRID) [PMID 24457600, 27339988]; TOP2A (IntAct/BioGRID) [PMID 26496610]; TP53 (BioGRID) [PMID 22907436, 23318437]; TPI1 (BioGRID) [PMID 24457600]; TPM3 (BioGRID) [PMID 24457600]; TRA2A (BioGRID) [PMID 24457600]; TRAF2 (BioGRID) [PMID 24457600]; TRIM14 (BioGRID) [PMID 24457600]; TRIM24 (BioGRID) [PMID 24457600].
RNF2 interacts with TRIM25 (BioGRID) [PMID 24457600]; TRIM26 (BioGRID) [PMID 24457600]; TRIM27 (IntAct/BioGRID) [PMID 26496610]; TRIM28 (BioGRID) [PMID 24457600]; TRIM41 (BioGRID) [PMID 24457600]; TRIM56 (BioGRID) [PMID 24457600]; TRIM67 (BioGRID) [PMID 36215168]; TSC22D2 (BioGRID) [PMID 27337956]; TTN (BioGRID) [PMID 24457600]; TUBA1B (BioGRID) [PMID 24457600]; TUBAL3 (BioGRID) [PMID 24457600]; TUBB2A (BioGRID) [PMID 24457600]; TUBB4B (BioGRID) [PMID 24457600]; TUFM (BioGRID) [PMID 24457600]; U2AF1 (BioGRID) [PMID 24457600]; U2AF2 (BioGRID) [PMID 24457600]; UACA (BioGRID) [PMID 24457600]; UBA52 (DIP) [PMID 21179169]; UBB (DIP) [PMID 21179169]; UBC (IntAct/DIP/BioGRID) [PMID 21179169, 22493164]; UBE2D1 (IntAct/BioGRID) [PMID 11513855, 19549727, 32296183]; UBE2D2 (IntAct/BioGRID) [PMID 11513855, 19549727, 22902369, 29643511, 32296183]; UBE2D3 (IntAct/BioGRID/HPRD) [PMID 16710298, 16714294, 16943429, 18460542, 19549727, 21676867 and 9 more]; UBE2D4 (IntAct/BioGRID) [PMID 19549727, 32296183]; UBE2E1 (IntAct/BioGRID/HPRD) [PMID 16710298, 19549727, 28073915, 35158210].
RNF2 interacts with UBE2E2 (IntAct/BioGRID) [PMID 19549727, 32296183]; UBE2E3 (IntAct/BioGRID) [PMID 19549727, 32296183]; UBE2H (IntAct/BioGRID) [PMID 19549727]; UBE2J1 (IntAct/BioGRID) [PMID 19690564]; UBE2K (IntAct/BioGRID) [PMID 11513855, 19549727, 32814053]; UBE2L3 (BioGRID) [PMID 20351251]; UBE2U (IntAct/BioGRID) [PMID 19690564]; UBE2V1 (IntAct/BioGRID) [PMID 19549727]; UBE2V2 (IntAct/BioGRID) [PMID 19549727]; UBE2W (IntAct/BioGRID) [PMID 19549727]; UBE3A (BioGRID) [PMID 20351251, 26216987, 30040487, 33542309]; UBR5 (BioGRID) [PMID 27647897]; UBTF (BioGRID) [PMID 24457600]; UHRF1 (BioGRID) [PMID 24457600]; UPF1 (BioGRID) [PMID 24457600]; USP11 (IntAct/BioGRID) [PMID 20601937]; USP19 (BioGRID) [PMID 23500468]; USP7 (IntAct/BioGRID) [PMID 20601937, 20800574, 22325352, 24457600, 25605328, 26496610]; UTP15 (BioGRID) [PMID 24457600]; UTP18 (BioGRID) [PMID 24457600]; UTP4 (BioGRID) [PMID 24457600]; UTP6 (BioGRID) [PMID 24457600]; VCP (BioGRID) [PMID 23383273, 24457600]; VDAC3 (BioGRID) [PMID 24457600]; VGF (BioGRID) [PMID 24457600].
RNF2 interacts with VIM (BioGRID) [PMID 24457600]; VIRMA (BioGRID) [PMID 35831314]; WASHC1 (BioGRID) [PMID 24980959]; WDR12 (BioGRID) [PMID 24457600]; WDR36 (BioGRID) [PMID 24457600]; WDR43 (BioGRID) [PMID 24457600]; WDR46 (BioGRID) [PMID 24457600]; WDR5 (IntAct/DIP/BioGRID) [PMID 15960975, 22325352, 24981860, 25519132, 26186194, 27705803 and 2 more]; WDR6 (IntAct/BioGRID) [PMID 26496610]; WIZ (BioGRID) [PMID 24457600]; WTAP (BioGRID) [PMID 35831314]; WWP2 (BioGRID) [PMID 31048545]; XAB2 (BioGRID) [PMID 24457600]; XPO1 (BioGRID) [PMID 24457600]; XPOT (BioGRID) [PMID 24457600]; XRCC5 (BioGRID) [PMID 24457600, 29985131]; YAF2 (IntAct/DIP/BioGRID) [PMID 20696397, 22325352, 24457600, 24981860, 25519132, 26496610 and 5 more]; YBX1 (BioGRID) [PMID 24457600]; YBX3 (BioGRID) [PMID 24457600]; YTHDF1 (BioGRID) [PMID 24457600]; YTHDF2 (BioGRID) [PMID 24457600]; YY1 (BioGRID) [PMID 16624538, 24457600]; YY2 (BioGRID) [PMID 21530438]; ZBTB2 (DIP) [PMID 27281218]; ZBTB7B (BioGRID) [PMID 24457600].
RNF2 interacts with ZC3H14 (BioGRID) [PMID 24457600]; ZC3H15 (BioGRID) [PMID 24457600]; ZC3H4 (BioGRID) [PMID 24457600]; ZC3HAV1 (BioGRID) [PMID 24457600]; ZC3HAV1L (BioGRID) [PMID 24457600]; ZCCHC8 (BioGRID) [PMID 24457600]; ZDHHC18 (BioGRID) [PMID 30658672]; ZDHHC23 (BioGRID) [PMID 30658672]; ZFP42 (BioGRID) [PMID 21530438]; ZFP64 (BioGRID) [PMID 24457600]; ZFP91 (BioGRID) [PMID 24457600]; ZFR (BioGRID) [PMID 24457600]; ZFY (BioGRID) [PMID 24457600]; ZMYM3 (BioGRID) [PMID 24457600]; ZNF131 (BioGRID) [PMID 26841866]; ZNF326 (BioGRID) [PMID 24457600]; ZNF330 (BioGRID) [PMID 34079125]; ZNF346 (BioGRID) [PMID 24457600]; ZNF512 (BioGRID) [PMID 24457600]; ZNF608 (DIP) [PMID 25519132]; ZNF609 (DIP) [PMID 25519132]; ZNF614 (BioGRID) [PMID 24457600]; ZNF638 (BioGRID) [PMID 24457600]; ZNF655 (DIP) [PMID 27339988]; ZNF687 (BioGRID) [PMID 24457600].
RNF2 interacts with ZNF740 (BioGRID) [PMID 24457600]; ZNF787 (BioGRID) [PMID 24457600]; ZRANB1 (BioGRID) [PMID 35944360].
RNF2 is in a complex with ASH2L (CORUM) [PMID 15960975]; BCOR (IntAct/CORUM) [PMID 14681455, 16943429, 22325352, 27568929, 33202645, 34680880]; BCORL1 (IntAct) [PMID 14681455, 22325352, 27568929, 33202645, 34680880]; BMI1 (IntAct/CORUM) [PMID 12167701, 14681455, 15009096, 15386022, 22325352, 26711500 and 7 more]; C17orf49 (CORUM) [PMID 15960975]; CBX2 (IntAct/CORUM) [PMID 12167701, 14681455, 22325352, 28087428, 34009336, 34680880]; CBX3 (CORUM) [PMID 15009096]; CBX4 (IntAct/CORUM) [PMID 12167701, 14681455, 22325352, 26711500, 28087428, 34009336 and 1 more]; CBX6 (IntAct) [PMID 14681455, 22325352, 26711500, 28087428, 29089522, 33202645 and 2 more]; CBX7 (IntAct) [PMID 14681455, 20696397, 28087428, 33202645, 34009336, 34659360 and 1 more]; CBX8 (IntAct/CORUM) [PMID 12167701, 14681455, 15009096, 28087428, 33202645, 34009336 and 2 more]; CENPA (CORUM) [PMID 15009096]; CENPB (CORUM) [PMID 15009096]; CENPC (CORUM) [PMID 15009096]; CENPH (CORUM) [PMID 15009096]; CENPI (CORUM) [PMID 15009096]; CENPK (CORUM) [PMID 15009096]; CENPL (CORUM) [PMID 15009096]; CENPM (CORUM) [PMID 15009096]; CENPO (CORUM) [PMID 15009096]; CENPU (CORUM) [PMID 15009096]; CHD8 (CORUM) [PMID 15960975]; COBLL1 (CORUM) [PMID 15009096]; CUL4A (CORUM) [PMID 15009096]; DDB1 (CORUM) [PMID 15009096].
RNF2 is in a complex with DHX38 (CORUM) [PMID 15009096]; E2F6 (CORUM) [PMID 12004135, 15960975]; EHMT1 (CORUM) [PMID 12004135]; EHMT2 (CORUM) [PMID 12004135]; FBL (CORUM) [PMID 15009096]; GJB3 (CORUM) [PMID 12004135]; HCFC1 (CORUM) [PMID 15960975]; HSPA1A (CORUM) [PMID 12167701]; HSPA4 (CORUM) [PMID 15960975]; HSPA5 (CORUM) [PMID 15009096]; HSPA8 (CORUM) [PMID 15009096, 16943429]; INO80C (CORUM) [PMID 15960975]; KANSL1 (CORUM) [PMID 15960975]; KAT8 (CORUM) [PMID 15960975]; KDM2B (IntAct/CORUM) [PMID 14681455, 16943429, 22325352, 27568929, 33202645, 34680880]; KIF23 (CORUM) [PMID 15009096]; KMT2A (CORUM) [PMID 15960975]; KMT2D (CORUM) [PMID 15960975]; L3MBTL2 (CORUM) [PMID 12004135]; LAS1L (CORUM) [PMID 15960975]; MAX (CORUM) [PMID 12004135]; MCRS1 (CORUM) [PMID 15960975]; MGA (CORUM) [PMID 12004135]; MGAM (CORUM) [PMID 15960975]; NUP93 (CORUM) [PMID 15009096].
RNF2 is in a complex with PCGF1 (IntAct/CORUM) [PMID 14681455, 16943429, 22325352, 27568929, 33202645, 34680880]; PCGF2 (IntAct) [PMID 14681455, 20696397, 22325352, 26711500, 28087428, 29089522 and 5 more]; PCGF6 (CORUM) [PMID 12004135]; PELP1 (CORUM) [PMID 15960975]; PHC1 (IntAct/CORUM) [PMID 12167701, 14681455, 20696397, 22325352, 26711500, 28087428 and 6 more]; PHC2 (IntAct/CORUM) [PMID 12167701, 14681455, 15386022, 20696397, 22325352, 26711500 and 7 more]; PHC3 (IntAct/CORUM) [PMID 12167701, 14681455, 20696397, 22325352, 26711500, 28087428 and 6 more]; PHF20 (CORUM) [PMID 15960975]; PLPPR3 (CORUM) [PMID 15009096]; PRPF31 (CORUM) [PMID 15960975]; RACGAP1 (CORUM) [PMID 15009096]; RBBP5 (CORUM) [PMID 15960975]; RING1 (CORUM) [PMID 12004135, 12167701, 15009096, 15386022, 16943429]; RSF1 (CORUM) [PMID 15009096]; RUVBL1 (CORUM) [PMID 15960975]; RYBP (IntAct/CORUM) [PMID 14681455, 16943429, 22325352, 27568929, 33202645, 34680880]; SCMH1 (CORUM) [PMID 12167701]; SENP3 (CORUM) [PMID 15960975]; SETD1A (CORUM) [PMID 15960975]; SHCBP1 (CORUM) [PMID 15009096]; SKP1 (IntAct/CORUM) [PMID 14681455, 16943429, 22325352, 27568929, 33202645, 34680880]; SMARCA5 (CORUM) [PMID 12167701, 15009096]; SRRT (CORUM) [PMID 15009096]; SSRP1 (CORUM) [PMID 15009096]; SUPT16H (CORUM) [PMID 15009096].
RNF2 is in a complex with TAF1 (CORUM) [PMID 15960975]; TAF4 (CORUM) [PMID 15960975]; TAF6 (CORUM) [PMID 15960975]; TAF7 (CORUM) [PMID 15960975]; TAF9 (CORUM) [PMID 15960975]; TEX10 (CORUM) [PMID 15960975]; TFDP1 (CORUM) [PMID 12004135]; VIRMA (CORUM) [PMID 15009096]; WDR11 (CORUM) [PMID 15009096]; WDR5 (CORUM) [PMID 15960975]; WTAP (CORUM) [PMID 15009096]; YAF2 (IntAct/CORUM) [PMID 12004135, 14681455, 22325352, 27568929, 33202645, 34680880]; YY1 (CORUM) [PMID 12167701]; ZC3H13 (CORUM) [PMID 15009096]; ZFP91 (CORUM) [PMID 15009096].